Organism: Mus musculus
Source: miEAA, miRWalk GO mature

microRNAs (10):
- mmu-miR-9-5p
- mmu-miR-145a-5p
- mmu-miR-190a-5p
- mmu-miR-181a-5p
- mmu-miR-19b-3p
- mmu-miR-340-5p
- mmu-miR-503-5p
- mmu-let-7b-5p
- mmu-miR-124-3p
- mmu-miR-223-3p

microRNA set: GO0051271 negative regulation of cellular component movement
